Organism: Homo sapiens
Source: ChEA3 tissue library, heart
Content: genes co-expressed with the factor in samples of this tissue

Co-expressed genes (300):
MTATP8P1, MMACHC, NACA4P, RP11-290O12.1, ATP6V1C2, DEGS2, CNTD1, CAPN12, S100Z, B3GNT4, RPL23AP57, TFAP2A, HOXA13, AP000568.2, RSPH9, AC009245.3, RP11-758I14.3, SH2D7, RNASEK-C17orf49, GPR37L1, CLDN10, FOXP3, CCDC74BP1, RSPO2, GTF2IRD1P1,
FOXQ1, P2RX5-TAX1BP3, TTC22, FSCN3, RPS28, RP11-341N2.5, CIMIP2A, BRF2, DDTL, RP11-468E2.2, C1orf56, GATC, APOC1P1, PABPC3, RP11-312J18.5, EIF5AL1, RPL23AP61, SLC19A1, RAD9A, RPL17-C18orf32, SYCE1L, CXCL14, CTD-2192J16.22, MED15P9, P2RY11,
CLEC1B, PITX1, RP11-356M20.2, ZBED2, RPS19, ATP12A, HPGD, B3GAT2, CATSPERH, PSMC1P10, GS1-309P15.4, EME1, CLDN22, CCDC152, RPL37A, RPS27A, DOC2A, SLC30A8, RPL31P11, HPCA, EGFL8, RPS23, CENATAC, ERN2, KMO,
PDZD7, LDLRAD2, RPL21P134, DAQB-143M3.10, RP11-350G24.2, RPL10AP6, CMTM7, RPLP1, NEUROD1, GS1-393G12.13, KLLN, NKAIN4, CRH, SNX22, GCC1, TBCA, PRICKLE4, DLX5, HMGN1P38, RP11-529J17.3, RPS14, RPS2P7, CST4, RP1-292B18.1, RPL23AP31,
EGFL6, RPL12P13, GPR83, PFDN4, PRAC1, RPL23AP38, RPS2P55, XAGE2, RP5-928E24.4, CABP7, PLD4, FIMP1, NUDT17, DMRT1, GRIN3B, RPL36A, AMZ2P1, SNRPB2, DEFA6, RP11-179A10.2, CLUL1, SNRPF, GPR87, RPL34, GSTA3,
C5orf63, RP1-296G17.3, CENPW, CTB-96E2.2, RPL38, S100A14, SYCP3, PDGFA, NAP1L1P3, EIF2S2P3, TVP23A, TXNDC17, RP11-561B11.2, NR1I3, EPSTI1, XXBAC-BCX105D18.9, PROSER2, CASKIN1, RP11-804M7.1, HMGB1P5, RPA3, RP11-112J1.1, CCN6, FAM133DP, RNF39,
BEX5, AL928654.7, RP11-38O23.4, XCL1, TRMT112, PPT2-EGFL8, GGACT, SPAG8, LRRC75A, NUCKS1P1, NEUROD2, UNC93A, RPS26, SST, SEM1, IL18BP, RPL35A, CTSE, RP11-435I10.4, RPS3, RP11-367E12.4, DPP10, RPL37, TREH, PTRHD1,
ZNF428, RPL31, SNRPG, RP1-190J20.2, ARSG, OXGR1, NSA2, COMMD6, GATA3, GLCCI1, CETN3, SPDYA, TMEM92, NECTIN4, MCMDC2, DMRTA2, CAMLG, RBIS, HOXD11, MAGEA3, CLVS1, NSUN5P2, TMEM229A, FGF23, NOG,
PCDHA5, PHYKPL, TMA7, RPSAP48, HSH2D, TNIP3, SDR16C5, FGF20, TOMM20L, RP11-366M4.1, SLC4A5, PCMTD1P2, CTD-2062F14.2, PAGE4, AJAP1, RASSF6, UPF3AP2, BRD7P2, PCMTD1P7, BOLA2, RPL41, RPS6P12, CCNI2, DLX6, C1D,
AGBL5, PCDH11Y, ECEL1P2, SPATS2L, SNX6P1, CNIH4, PLAC8, NLRP8, DPPA3, TMEM79, SETD6, HOXD13, AICDA, PTCD1, RP11-486M3.3, PRSS16, PCDHA12, POLR2E, RP11-1099M24.7, TPM4P1, CALML4, ZNF736P9Y, PAICSP7, SUPT3H, CTC-479C5.12,
GPR62, TOMM7, SRP14, TMA16, GABRG2, RP11-315D16.2, RPSAP4, RPL27A, PHLDA2, EEF1A1P25, LSM8, RPS6P22, CD72, METTL5, GSTA2, SNRNP27, WNT16, KCNK12, EIF2S2, PNRC2P1, PET100, ANKS1B, RPL13AP17, CYB5A, TNFSF15,
SLC6A15, TMEM200B, RPS21, LENG9, CALY, AC010733.5, RP11-49K24.6, POMP, ARG2, TFPI2, NODAL, RPS27L, FRG1DP, SMCO3, SERF1A, MNX1, IER3IP1, AARD, GJB1, MIF4GD, RIMS2, NCR1, FRG1, DLX3, SERP1

Transcription factor: POU5F1B (POU class 5 homeobox 1B)
